Organism: Macaca mulatta
Source: Gene Ontology annotations
Aspect: biological process
Evidence codes: IBA biological aspect of ancestor; IEA electronic annotation

Genes annotated directly (4):
- BRD2 (bromodomain containing 2): involved in, IEA
- EP300 (E1A binding protein p300): involved in, IEA
- IL23A (interleukin 23 subunit alpha): involved in, IBA; IEA
- OPA1 (OPA1 mitochondrial dynamin like GTPase): involved in, IEA

GO term: positive regulation of T-helper 17 cell lineage commitment
Any process that activates or increases the frequency, rate or extent of T-helper 17 cell lineage commitment.
Identifier: GO:2000330
Synonyms: positive regulation of T-helper 17 cell fate commitment; positive regulation of Th17 cell lineage commitment; positive regulation of Th17 fate commitment
Parent terms: is a positive regulation of cell fate commitment; is a positive regulation of T-helper 17 cell differentiation; is a regulation of T-helper 17 cell lineage commitment
Regulates: positively regulates T-helper 17 cell lineage commitment
